Organism: Gallus gallus
Source: Gene Ontology annotations
Aspect: biological process
Evidence codes: IBA biological aspect of ancestor; IEA electronic annotation; IMP mutant phenotype; ISA sequence alignment; ISS sequence or structural similarity

Genes annotated directly (2):
- ACVR2B (activin A receptor type 2B): involved in, IMP (occurs in main ciliary ganglion) PMID:25660516
- TGFB2 (transforming growth factor beta 2): involved in, ISS; IEA; ISA PMID:10401723

Genes annotated directly: involved in, IEA (5):
A0A8V0YNK0 ATF4 BACE1 CTNNB1 PCSK9

Genes annotated directly: involved in, IBA (7):
A0A8V0ZGA5, CASP2, CASP6, CASP7, CASP8, MCL1, PAWR

Further genes annotated to more specific terms (2):
- FBXW7 (F-box and WD repeat domain containing 7)
- LOC419074 (F-box/WD repeat-containing protein 7)

GO term: positive regulation of neuron apoptotic process
Any process that activates or increases the frequency, rate or extent of cell death of neurons by apoptotic process.
Identifier: GO:0043525
Synonyms: positive regulation of programmed cell death, neurons; up regulation of neuron apoptosis; up-regulation of neuron apoptosis; upregulation of neuron apoptosis
Parent terms: is a positive regulation of apoptotic process; is a regulation of neuron apoptotic process
Regulates: positively regulates neuron apoptotic process
Child terms with annotated genes: positive regulation of oxidative stress-induced neuron intrinsic apoptotic signaling pathway (3)
